Compounds and their targets, Probes & Drugs
Organism: Homo sapiens

PD135359: FAAH (covalent; biochemical pActivity 4.85); MGLL (covalent; biochemical pActivity 8.22)
Bismaleimide: FAAH (covalent; biochemical pActivity 4.97); MGLL (covalent; biochemical pActivity 5.65)
PD140038: FAAH (covalent; biochemical pActivity 5.0)
PD167917: FAAH (covalent; biochemical pActivity 5.0)
PD136767: FAAH (covalent; biochemical pActivity 5.06)
PD136768: FAAH (covalent; biochemical pActivity 5.06)
PD167892: FAAH (covalent; biochemical pActivity 5.06)
PD167929: FAAH (covalent; biochemical pActivity 5.08)
PD167931: FAAH (covalent; biochemical pActivity 5.08)
PD135130: FAAH (covalent; biochemical pActivity 5.08); MGLL (covalent; biochemical pActivity 4.54)
PD167858: FAAH (covalent; biochemical pActivity 5.13)
PD134874: FAAH (covalent; biochemical pActivity 5.17); MGLL (covalent; biochemical pActivity 5.3)
PD136764: FAAH (covalent; biochemical pActivity 5.2)
PD167886: FAAH (covalent; biochemical pActivity 5.21)
PD136719: FAAH (covalent; biochemical pActivity 5.22)
PD167923: FAAH (covalent; biochemical pActivity 5.22)
PD167941: FAAH (covalent; biochemical pActivity 5.22)
PD136722: FAAH (covalent; biochemical pActivity 5.24)
PD167937: FAAH (covalent; biochemical pActivity 5.25)
PD167933: FAAH (covalent; biochemical pActivity 5.27)
PD167935: FAAH (covalent; biochemical pActivity 5.27)
PD134876: FAAH (covalent; biochemical pActivity 5.28); MGLL (covalent; biochemical pActivity 5.27)
PD140053: FAAH (covalent; biochemical pActivity 5.3)
PD135238: FAAH (covalent; biochemical pActivity 5.32); MGLL (covalent; biochemical pActivity 6.85); PHGDH (biochemical pActivity 6.0)
PD169790: FAAH (covalent; biochemical pActivity 5.34)
PD167862: FAAH (covalent; biochemical pActivity 5.36)
PD167888: FAAH (covalent; biochemical pActivity 5.36)
PD135371: FAAH (covalent; biochemical pActivity 5.37); MGLL (covalent; biochemical pActivity 9.0)
PD167907: FAAH (covalent; biochemical pActivity 5.44)
PD135369: FAAH (covalent; biochemical pActivity 5.44); MGLL (inhibitor; covalent; biochemical pActivity 7.34)
PD169800: FAAH (covalent; biochemical pActivity 5.47)
PD167915: FAAH (covalent; biochemical pActivity 5.48)
PD136721: FAAH (covalent; biochemical pActivity 5.49)
JZL184: FAAH (covalent; biochemical pActivity 5.4; cellular pActivity 8.4); ABHD6 (biochemical pActivity 5.49); MGLL (inhibitor; covalent; biochemical pActivity 8.25; cellular pActivity 8.22)
PD167913: FAAH (covalent; biochemical pActivity 5.51)
PD167911: FAAH (covalent; biochemical pActivity 5.52)
PD134873: FAAH (covalent; biochemical pActivity 5.56); MGLL (covalent; biochemical pActivity 5.11)
PD140024: FAAH (covalent; biochemical pActivity 5.57)
PD136771: FAAH (covalent; biochemical pActivity 5.59)
PD167905: FAAH (covalent; biochemical pActivity 5.6)
